# phosphatidylserine transfer activity

Organism: Drosophila melanogaster
Source: Gene Ontology annotations
Aspect: molecular function
Evidence codes: IDA direct assay; IMP mutant phenotype

Removes phosphatidylserine from the outer leaflet of a donor membrane, transports it through the aqueous phase while protected in a hydrophobic pocket, and brings it to the outer leaflet of an acceptor membrane.

Genes annotated directly (1):
- slmo (slowmo): enables, IDA PMID:39680501

Shown not to apply (2):
- CG30108 (uncharacterized protein): enables, IMP PMID:39680501
- CG30109 (uncharacterized protein): enables, IMP PMID:39680501

Further genes annotated to more specific terms (1):
- Orp8 (Oxysterol-binding protein-related protein 8)

Identifier: GO:0140343
Parent terms: is a phospholipid transfer activity
Child terms with annotated genes: phosphatidylserine-phosphatidylinositol-4-phosphate exchange activity (1)
